GO term: tubulin complex assembly
Species: Canis lupus familiaris
Database: Gene Ontology annotations
Description: The aggregation and bonding together of alpha- and beta-tubulin to form a tubulin heterodimer.
Identifier: GO:0007021
Synonyms: tubulin assembly
Parent terms: is a protein-containing complex assembly
Child terms with annotated genes: post-chaperonin tubulin folding pathway (7)
Aspect: biological process
Evidence codes: IBA biological aspect of ancestor; IEA electronic annotation

Genes annotated directly (2):
- TBCA (tubulin folding cofactor A): involved in, IEA; IBA
- VBP1 (VHL binding protein 1): involved in, IBA; IEA

Genes annotated directly: involved in, IEA (4):
- A0A8I3Q4R6
- TBCB (tubulin folding cofactor B)
- TBCC (tubulin folding cofactor C)
- TBCD (tubulin folding cofactor D)

Further genes annotated to more specific terms (2):
- TBCE (tubulin folding cofactor E)
- TBCEL (tubulin folding cofactor E like)
